microRNA set: GO0070062 extracellular vesicular exosome
Species: Rattus norvegicus
Database: miEAA, miRWalk GO mature

microRNAs (3):
- rno-miR-122-5p
- rno-miR-133b-3p
- rno-miR-133a-3p
